Organism: Mus musculus
Source: miEAA, GO Annotations indirect mature

microRNAs (3):
mmu-miR-3102-5p mmu-miR-466q mmu-miR-1960

microRNA set: RNA polymerase I core binding (GO:0001042)
